Relations of Homo sapiens TUBB in curated interaction databases, through Pathway Commons (part 2 of 2)

TUBB interacts with NAA40 (BioGRID) [PMID 33916271]; NAAA (BioGRID) [PMID 33961781]; NANOG (BioGRID) [PMID 26687479]; NBEAL2 (IntAct) [PMID 29187380]; NBR1 (BioGRID) [PMID 33545068]; NCALD (HPRD) [PMID 11964161]; NCAM1 (BioGRID) [PMID 23061666]; NCAPH2 (IntAct/BioGRID) [PMID 21516116]; NCBP1 (IntAct) [PMID 32960270]; NCDN (BioGRID) [PMID 33961781]; NCL (IntAct) [PMID 15047060]; NCOA6 (HPRD) [PMID 12482968]; NDEL1 (BioGRID) [PMID 30217970]; NDN (BioGRID) [PMID 32529326]; NDUFAF8 (BioGRID) [PMID 28162770]; NDUFV2 (IntAct) [PMID 32814053]; NEDD1 (BioGRID) [PMID 23443559]; NEDD8 (IntAct/BioGRID) [PMID 21145461, 32814053]; NEFL (HPRD) [PMID 16049941]; NEK4 (BioGRID) [PMID 25798074]; NEK7 (IntAct) [PMID 26496610, 32814053]; NEU3 (BioGRID) [PMID 33961781]; NFE2L2 (BioGRID) [PMID 32416241]; NFKB1 (IntAct/BioGRID) [PMID 22536447, 25609649]; NFKB2 (IntAct) [PMID 14743216].
TUBB interacts with NFKBIA (IntAct) [PMID 14743216]; NFKBIB (IntAct) [PMID 14743216]; NFKBIE (IntAct) [PMID 14743216]; NFXL1 (BioGRID) [PMID 33961781]; NIP7 (BioGRID) [PMID 34079125]; NLRP7 (BioGRID) [PMID 33838681]; NME1 (IntAct/BioGRID) [PMID 20360068, 31980649]; NME3 (BioGRID) [PMID 33961781]; NMRAL1 (BioGRID) [PMID 31796584]; NOM1 (IntAct) [PMID 21576267]; NPAS1 (BioGRID) [PMID 33961781]; NPHP1 (BioGRID/HPRD) [PMID 12872123]; NPHP4 (IntAct/BioGRID) [PMID 26638075]; NPM1 (IntAct) [PMID 15047060]; NPRL3 (BioGRID) [PMID 33961781]; NR2C2 (BioGRID) [PMID 30463901]; NR3C1 (BioGRID) [PMID 35124280]; NSF (HPRD) [PMID 16049941]; NSUN5P1 (BioGRID) [PMID 33961781]; NTRK1 (BioGRID) [PMID 25921289]; NUBP2 (BioGRID) [PMID 34079125]; NUDC (BioGRID) [PMID 34079125]; NUDCD3 (BioGRID) [PMID 34079125]; NXPH3 (BioGRID) [PMID 33961781]; OGT (BioGRID) [PMID 32994395].
TUBB interacts with OLA1 (BioGRID) [PMID 26344197]; OSTM1 (BioGRID) [PMID 33961781]; OTUD4 (BioGRID) [PMID 31138677]; PACRG (BioGRID) [PMID 14532270]; PAK1 (IntAct/BioGRID) [PMID 31980649]; PAN2 (BioGRID) [PMID 23398456]; PARP1 (BioGRID) [PMID 24140708]; PCBP1 (BioGRID) [PMID 27684187]; PCDH7 (BioGRID) [PMID 36762613]; PDCD6IP (BioGRID) [PMID 12771190]; PDHA1 (BioGRID) [PMID 34079125]; PDIA4 (BioGRID) [PMID 34079125]; PELI3 (BioGRID) [PMID 33961781]; PEX14 (IntAct/BioGRID) [PMID 21525035, 28514442]; PEX6 (BioGRID) [PMID 33961781]; PFAS (BioGRID) [PMID 34079125]; PFDN2 (BioGRID) [PMID 34079125]; PFDN4 (HPRD) [PMID 14634002]; PFDN5 (BioGRID) [PMID 34079125]; PFDN6 (BioGRID) [PMID 34079125]; PFKL (BioGRID/HPRD) [PMID 12840015, 35831314]; PGAM1 (HPRD) [PMID 16049941]; PGD (BioGRID) [PMID 34079125]; PGK1 (BioGRID) [PMID 34079125]; PGR (IntAct) [PMID 33846359].
TUBB interacts with PHB1 (IntAct/BioGRID) [PMID 15047060, 27025967]; PHB2 (BioGRID) [PMID 26344197]; PI4K2B (BioGRID) [PMID 33961781]; PIGK (HPRD) [PMID 12052837]; PIGR (BioGRID) [PMID 34638806]; PIGS (HPRD) [PMID 12052837]; PIGT (HPRD) [PMID 12052837]; PIH1D1 (BioGRID) [PMID 28515276]; PIK3R2 (BioGRID) [PMID 19380743]; PIK3R4 (BioGRID) [PMID 33961781]; PINK1 (BioGRID) [PMID 21151955, 31300519]; PKM (BioGRID) [PMID 26344197]; PKN1 (BioGRID) [PMID 12716939]; PLD2 (IntAct/BioGRID) [PMID 28514442, 33961781]; PLEC (HPRD) [PMID 16944923]; PLEKHA4 (BioGRID) [PMID 31091453]; PLEKHG7 (BioGRID) [PMID 33961781]; PLK1 (HPRD) [PMID 10191277]; PML (BioGRID) [PMID 34795231]; PNKD (BioGRID) [PMID 20360068]; POC5 (IntAct) [PMID 30845169]; POLD1 (BioGRID) [PMID 33961781]; POLH (BioGRID/HPRD) [PMID 16824193]; POLR2B (BioGRID) [PMID 26344197]; POM121C (BioGRID) [PMID 33961781].
TUBB interacts with POTEF (BioGRID) [PMID 33961781]; POU5F1 (BioGRID) [PMID 26687479]; PPARG (IntAct) [PMID 20195357]; PPIA (HPRD) [PMID 16049941]; PPID (BioGRID) [PMID 21146485]; PPIE (BioGRID) [PMID 27684187]; PPP1CA (BioGRID) [PMID 29669786]; PPP1CC (IntAct/BioGRID) [PMID 21382349]; PPP2R2B (IntAct) [PMID 19156129]; PRICKLE1 (BioGRID) [PMID 25763846]; PRICKLE2 (BioGRID) [PMID 25763846]; PRKAB2 (IntAct) [PMID 24625528]; PRKAR1B (BioGRID) [PMID 33961781]; PRKCE (IntAct/BioGRID) [PMID 31980649]; PRKCZ (IntAct/BioGRID) [PMID 31980649]; PRKN (IntAct/BioGRID/HPRD) [PMID 12716939, 24244333, 25959826, 32929329, 35256949, 35509820]; PRMT1 (BioGRID/HPRD) [PMID 14583623, 16879614, 34728620]; PRMT5 (HPRD) [PMID 14583623]; PRMT8 (BioGRID) [PMID 18320585]; PRPF8 (BioGRID) [PMID 28515276, 35831314]; PRSS50 (BioGRID) [PMID 33961781]; PRTN3 (BioGRID) [PMID 33961781]; PSEN1 (IntAct) [PMID 27036734]; PSMB2 (BioGRID) [PMID 22939629]; PSMC2 (BioGRID) [PMID 22939629].
TUBB interacts with PSMC5 (BioGRID) [PMID 22939629]; PSMD14 (BioGRID) [PMID 30745168]; PSTPIP1 (BioGRID) [PMID 19041431]; PTBP3 (IntAct) [PMID 22575643]; PTEN (BioGRID) [PMID 18307411, 26561776]; PTK6 (IntAct/BioGRID) [PMID 31980649]; PTRH2 (BioGRID) [PMID 34079125]; PXN (BIND) [PMID 15163412]; RAB35 (BioGRID) [PMID 34079125]; RAB7A (BioGRID) [PMID 34079125]; RAB8B (BioGRID/HPRD) [PMID 12639940]; RACK1 (IntAct/HPRD) [PMID 12884273, 15047060]; RAD18 (HPRD) [PMID 16824193]; RAF1 (IntAct/BioGRID) [PMID 31980649]; RALGAPB (IntAct) [PMID 24814574]; RAMP3 (BioGRID) [PMID 33961781]; RAN (IntAct) [PMID 15047060, 29748336]; RANBP2 (BioGRID) [PMID 26344197]; RARS1 (BioGRID) [PMID 22863883]; RASA1 (BioGRID) [PMID 1374686]; RASSF1 (BioGRID/HPRD) [PMID 14603253]; RB1CC1 (BioGRID) [PMID 34226595]; RBBP5 (BioGRID/HPRD) [PMID 12482968, 35831314]; RBM39 (BioGRID) [PMID 28302793]; RBM45 (IntAct/BioGRID) [PMID 26979993].
TUBB interacts with RBX1 (BioGRID) [PMID 30349055]; RC3H1 (BioGRID) [PMID 30209976]; RC3H2 (BioGRID) [PMID 30209976]; RCCD1 (BioGRID) [PMID 33961781]; RECQL4 (BioGRID) [PMID 29229926, 33961781]; REL (IntAct) [PMID 14743216]; RELA (IntAct) [PMID 14743216]; RELB (IntAct) [PMID 14743216]; REST (BioGRID) [PMID 27976729]; REV1 (HPRD) [PMID 16824193]; RHOA (IntAct/BioGRID) [PMID 31980649]; RICTOR (IntAct/BioGRID) [PMID 17461779, 33961781]; RIN3 (IntAct/BioGRID) [PMID 32552912]; RIPK1 (IntAct) [PMID 14743216]; RIPK2 (IntAct) [PMID 14743216]; RIPK3 (IntAct) [PMID 14743216]; RIPK4 (IntAct/BioGRID) [PMID 26972000, 29435596]; RLIM (BioGRID) [PMID 33961781]; RNF113A (BioGRID) [PMID 35819319]; RNF146 (BioGRID) [PMID 21825151]; RNF43 (BioGRID) [PMID 35676246]; RNF8 (BioGRID) [PMID 35831895]; RO60 (BioGRID) [PMID 35831314]; RPA1 (BioGRID) [PMID 24332808]; RPA2 (BioGRID) [PMID 24332808].
TUBB interacts with RPA3 (BioGRID) [PMID 24332808]; RPF2 (BioGRID) [PMID 34079125]; RPGR (IntAct/BioGRID) [PMID 26638075]; RPL11 (IntAct) [PMID 15047060]; RPL18 (IntAct) [PMID 15047060]; RPL22 (IntAct) [PMID 15047060]; RPL23 (IntAct/BioGRID) [PMID 28514442, 33961781]; RPL36A-HNRNPH2 (BioGRID) [PMID 34079125]; RPL7 (IntAct) [PMID 15047060]; RPL7A (IntAct) [PMID 15047060]; RPLP0 (IntAct) [PMID 15047060]; RPLP1 (IntAct) [PMID 15047060]; RPS10 (IntAct) [PMID 15047060]; RPS12 (IntAct) [PMID 15047060]; RPS13 (IntAct) [PMID 15047060]; RPS15A (BioGRID) [PMID 26344197]; RPS18 (IntAct) [PMID 15047060]; RPS19 (IntAct) [PMID 15047060]; RPS24 (IntAct) [PMID 15047060]; RPS27 (BioGRID) [PMID 33961781]; RPS3A (IntAct) [PMID 15047060]; RPS4X (IntAct) [PMID 15047060]; RPS6KB2 (BioGRID) [PMID 25324306]; RPS7 (IntAct) [PMID 15047060]; RPS8 (IntAct) [PMID 15047060].
TUBB interacts with RPS9 (IntAct) [PMID 15047060, 17461779]; RPSA (IntAct) [PMID 15047060]; RPTOR (BioGRID) [PMID 25940091]; RRP1B (IntAct) [PMID 20926688]; RSPH1 (IntAct) [PMID 35914814]; RTEL1 (IntAct/BioGRID) [PMID 28514442, 33961781]; RUFY1 (BioGRID) [PMID 23144738]; RUVBL1 (BioGRID) [PMID 20371770, 33961781]; S100A8 (BioGRID) [PMID 15331440]; S100A9 (BioGRID) [PMID 15331440]; SAV1 (BioGRID) [PMID 33961781]; SCPEP1 (BioGRID) [PMID 22863883]; SDC3 (BioGRID/HPRD) [PMID 9553134]; SEC61B (HPRD) [PMID 12840015]; SENP2 (BioGRID) [PMID 29969578]; SETX (BioGRID) [PMID 33961781]; SF3B3 (BioGRID) [PMID 22939629, 33961781]; SFPQ (HPRD) [PMID 12840015]; SH3KBP1 (BioGRID) [PMID 21725061]; SHC1 (BioGRID) [PMID 19380743]; SKI (BioGRID) [PMID 25670202]; SLC16A11 (IntAct) [PMID 28666119]; SLC25A1 (BioGRID) [PMID 27684187]; SLC29A1 (BioGRID) [PMID 34079125]; SLFN11 (BioGRID) [PMID 33536335].
TUBB interacts with SMARCA4 (HPRD) [PMID 11780067]; SMARCA5 (BioGRID) [PMID 35831314]; SMARCB1 (HPRD) [PMID 11780067]; SMARCC1 (HPRD) [PMID 11780067]; SMARCC2 (HPRD) [PMID 11780067]; SMARCD1 (HPRD) [PMID 11780067]; SMARCE1 (HPRD) [PMID 11780067]; SMC3 (BioGRID) [PMID 11590136]; SMG8 (BioGRID) [PMID 33961781]; SMURF1 (BioGRID) [PMID 23184937]; SNAI1 (BioGRID) [PMID 29331416]; SNCA (IntAct/BioGRID) [PMID 11698390, 18614564, 32814053]; SNRNP200 (BioGRID) [PMID 22939629, 35831314]; SNW1 (IntAct/BioGRID/HPRD) [PMID 12840015, 20467437, 35831314]; SOCS1 (IntAct/BioGRID) [PMID 31980649]; SOD1 (IntAct) [PMID 32814053]; SORT1 (IntAct/BioGRID) [PMID 26496610]; SPDL1 (BioGRID) [PMID 30258100]; SPINT3 (HPRD) [PMID 11532003]; SPOP (BioGRID) [PMID 32905556]; SPP1 (BioGRID) [PMID 22779921]; SPRTN (BioGRID) [PMID 33567341]; SPTAN1 (HPRD) [PMID 16049941, 16944923]; SQSTM1 (IntAct/BioGRID) [PMID 30581152, 32814053, 33961781]; SRC (IntAct/BioGRID) [PMID 31980649].
TUBB interacts with SSBP1 (BioGRID) [PMID 19759019]; SSRP1 (IntAct) [PMID 15047060]; STAU1 (IntAct/BioGRID/HPRD) [PMID 10022909, 15121898, 23125841]; STIP1 (BioGRID) [PMID 33239621, 34079125]; STK16 (BioGRID) [PMID 33961781]; STK24 (BioGRID) [PMID 22863883]; STUB1 (BioGRID) [PMID 36108743]; STXBP1 (HPRD) [PMID 16049941]; SUGT1 (BioGRID) [PMID 34079125]; SUMO2 (BioGRID) [PMID 19394292, 32786267]; SYK (BioGRID) [PMID 9880513]; SYT9 (BioGRID/HPRD) [PMID 12966166]; TAB1 (IntAct) [PMID 14743216]; TAB2 (IntAct) [PMID 14743216]; TAF1 (HPRD) [PMID 11780067]; TALDO1 (BioGRID) [PMID 34079125]; TAOK2 (BioGRID/HPRD) [PMID 12639963]; TARDBP (BioGRID) [PMID 20020773]; TBC1D3 (BioGRID) [PMID 24714105]; TBCC (HPRD) [PMID 8706133]; TBCD (IntAct/BioGRID/HPRD) [PMID 8706133, 10722852, 20360068, 28514442, 33961781, 35831314]; TBCE (BioGRID/HPRD) [PMID 8706133, 34079125, 35831314]; TBK1 (IntAct) [PMID 14743216]; TBL3 (BioGRID) [PMID 33961781, 34079125]; TBX5 (BioGRID) [PMID 35182466].
TUBB interacts with TCHP (BioGRID) [PMID 34079125]; TCP1 (BioGRID/HPRD) [PMID 11532003, 33961781]; TCP11L1 (IntAct/BioGRID) [PMID 20360068, 28514442, 33961781]; TES (BioGRID) [PMID 28378594]; TET2 (BioGRID) [PMID 29735542]; TEX101 (IntAct/BioGRID) [PMID 30097533]; TFCP2 (BioGRID) [PMID 31501420]; TFF2 (IntAct) [PMID 32814053]; TGFB1 (BioGRID) [PMID 27684187]; TGM2 (HPRD) [PMID 9973324]; THBS1 (IntAct/BioGRID) [PMID 20360068]; TINF2 (IntAct/BioGRID) [PMID 21044950]; TJP1 (IntAct/BioGRID/HPRD) [PMID 16944923]; TMEM25 (BioGRID) [PMID 33961781]; TMPRSS5 (BioGRID) [PMID 33961781]; TNFRSF1A (IntAct) [PMID 14743216]; TNFRSF1B (IntAct) [PMID 14743216]; TNIP2 (BioGRID) [PMID 27609421]; TNPO1 (IntAct) [PMID 15047060]; TNPO2 (BioGRID) [PMID 26344197]; TOLLIP (BioGRID) [PMID 33545068]; TP53 (IntAct/BioGRID) [PMID 22653443, 23443559, 25144556, 31152661]; TPP2 (BioGRID) [PMID 34079125]; TPPP (BioGRID) [PMID 27671864]; TPSB2 (BioGRID) [PMID 33961781].
TUBB interacts with TPT1 (IntAct) [PMID 27607350]; TRADD (IntAct) [PMID 14743216]; TRAF1 (IntAct) [PMID 14743216]; TRAF2 (IntAct/BioGRID) [PMID 14743216, 21620750]; TRAF3IP1 (BioGRID) [PMID 20391533]; TRAF6 (IntAct) [PMID 14743216]; TRIM23 (BioGRID) [PMID 35844135]; TRIM25 (IntAct) [PMID 22810585]; TRIM28 (BioGRID) [PMID 29955894]; TRIM29 (IntAct/BioGRID) [PMID 26496610]; TRIM31 (BioGRID) [PMID 34650049]; TRIM33 (BioGRID) [PMID 36261009]; TRIM37 (BioGRID) [PMID 33194618]; TRIM54 (IntAct) [PMID 31391242]; TRIM67 (BioGRID) [PMID 36215168]; TRMU (BioGRID) [PMID 33961781]; TSGA10 (BioGRID) [PMID 20797700]; TSHR (BioGRID) [PMID 33961781]; TTBK1 (HPRD) [PMID 7556643]; TTC5 (IntAct/BioGRID) [PMID 28514442, 33961781]; TTF2 (BioGRID) [PMID 33961781]; TTK (IntAct/HPRD) [PMID 15304323]; TTLL12 (BioGRID) [PMID 34079125]; TUBA1A (IntAct/BioGRID/HPRD) [PMID 14583623, 15047060, 15121898, 22863883, 22939629, 24688049 and 4 more]; TUBA1B (BioGRID/HPRD) [PMID 11532003, 15082789, 22939629, 31409757, 35271311].
TUBB interacts with TUBA1C (IntAct/BioGRID/HPRD) [PMID 16944923, 22863883, 26344197, 26496610, 33961781, 34079125]; TUBA4A (BioGRID/HPRD) [PMID 7878030, 12052837, 12482968, 22863883, 22939629, 26344197 and 3 more]; TUBA4B (BioGRID) [PMID 22863883]; TUBB1 (BioGRID) [PMID 33961781]; TUBB2A (IntAct/BioGRID) [PMID 22863883, 22939629, 28514442, 33961781]; TUBB3 (IntAct/BioGRID) [PMID 28514442, 33961781, 35831314]; TUBB4A (IntAct/BioGRID/HPRD) [PMID 12840015, 16944923, 28514442, 33961781]; TUBB4B (BioGRID) [PMID 22863883, 22939629, 33961781, 34079125, 35831314]; TUBB8 (IntAct/BioGRID) [PMID 28514442, 33961781]; TUBG1 (BioGRID) [PMID 23443559]; TUBGCP2 (BioGRID) [PMID 23443559]; TUBGCP3 (BioGRID) [PMID 23443559]; TUBGCP4 (BioGRID) [PMID 23443559]; TWF1 (BioGRID) [PMID 34079125]; TXNDC9 (BioGRID) [PMID 34079125]; TXNIP (BioGRID) [PMID 31669268]; TXNRD1 (BioGRID) [PMID 22863883]; U2AF2 (BioGRID) [PMID 22939629, 35831314]; UBASH3B (BioGRID) [PMID 19380743]; UBB (IntAct) [PMID 15047060]; UBE2A (HPRD) [PMID 16824193]; UBE2B (HPRD) [PMID 16824193]; UBE2M (BioGRID) [PMID 28581483]; UBE3A (BioGRID) [PMID 31329371]; UBL4A (BioGRID) [PMID 23246001].
TUBB interacts with UBQLN2 (BioGRID) [PMID 30442662]; UBR5 (BioGRID/HPRD) [PMID 12840015, 35831314]; UCHL1 (HPRD) [PMID 16049941]; UFL1 (BioGRID) [PMID 32807901]; UNG (HPRD) [PMID 16049941]; UNK (BioGRID) [PMID 25737280]; UQCRH (IntAct/BioGRID) [PMID 28514442, 33961781]; USP11 (BioGRID) [PMID 33567341]; USP25 (IntAct) [PMID 35914814]; VAV1 (IntAct/BioGRID/HPRD) [PMID 8530437, 9880513, 31980649]; VBP1 (BioGRID) [PMID 34079125]; VCAM1 (IntAct/BioGRID) [PMID 19738201, 22623428]; VCP (BioGRID) [PMID 23443559, 26344197, 35562734, 36300783]; VDAC1 (IntAct) [PMID 15047060]; VDAC2 (IntAct) [PMID 15047060]; VDAC3 (IntAct) [PMID 15047060]; VIM (IntAct/BioGRID/HPRD) [PMID 15047060, 16944923, 22536447]; VIRMA (BioGRID) [PMID 29507755]; VPS4B (BioGRID) [PMID 27684187]; VRK1 (BioGRID) [PMID 28927264]; VRK3 (BioGRID) [PMID 28927264]; VWA2 (BioGRID) [PMID 33961781]; WBP2 (BioGRID) [PMID 29497031]; WDR5 (BioGRID) [PMID 33022573]; WDR76 (BioGRID) [PMID 27248496, 31353912].
TUBB interacts with WFDC11 (BioGRID) [PMID 33961781]; WFDC2 (IntAct) [PMID 25362534]; WNT7A (BioGRID) [PMID 33961781]; WRAP53 (BioGRID) [PMID 33961781]; WTAP (IntAct/BioGRID) [PMID 29507755]; WWP2 (BioGRID) [PMID 31048545]; XPO1 (BioGRID) [PMID 22863883, 22939629]; YAP1 (BioGRID) [PMID 25796446, 31501420]; YBX1 (IntAct/BioGRID) [PMID 15047060, 22863883]; YWHAB (IntAct/BioGRID/HPRD) [PMID 15324660]; YWHAE (BioGRID) [PMID 20462248]; YWHAG (IntAct/HPRD) [PMID 15324660]; YWHAQ (BioGRID) [PMID 15161933]; YWHAZ (IntAct/BioGRID/HPRD) [PMID 15324660, 16049941]; ZAP70 (BioGRID/HPRD) [PMID 8530437]; ZBTB1 (BioGRID) [PMID 24657165]; ZC2HC1B (BioGRID) [PMID 33961781]; ZC3H18 (BioGRID) [PMID 29298432]; ZFP36L2 (BioGRID) [PMID 29449217]; ZFYVE21 (BioGRID) [PMID 20890123]; ZMYM4 (BioGRID) [PMID 33961781]; ZMYND19 (BioGRID) [PMID 16039987]; ZNF335 (IntAct) [PMID 19131338]; ZNF598 (BioGRID) [PMID 28685749]; ZNG1A (BioGRID) [PMID 33961781].
TUBB interacts with ZNHIT6 (IntAct/BioGRID) [PMID 28514442, 33961781]; ZRANB1 (BioGRID) [PMID 35944360]; ZUP1 (BioGRID) [PMID 29563501].
TUBB is in a complex with ABCF2 (CORUM) [PMID 12840015]; ARL2 (CORUM) [PMID 28126905]; ASH2L (CORUM) [PMID 12482968]; CDC5L (CORUM) [PMID 12840015]; DDB1 (CORUM) [PMID 12840015]; DDX23 (CORUM) [PMID 12840015]; EEF1A1 (CORUM) [PMID 12840015]; EEF1G (CORUM) [PMID 12840015]; EFTUD2 (CORUM) [PMID 12840015]; HNRNPU (CORUM) [PMID 12840015]; HSPA5 (CORUM) [PMID 12840015]; KMT2C (CORUM) [PMID 12482968]; KMT2D (CORUM) [PMID 12482968]; MATR3 (CORUM) [PMID 12840015]; MSH2 (CORUM) [PMID 12840015]; NCOA6 (CORUM) [PMID 12482968]; PFKL (CORUM) [PMID 12840015]; PRPF8 (CORUM) [PMID 12840015]; RBBP5 (CORUM) [PMID 12482968]; SFPQ (CORUM) [PMID 12840015]; SNRNP200 (CORUM) [PMID 12840015]; SNW1 (CORUM) [PMID 12840015]; TBCD (CORUM) [PMID 28126905]; TBCE (CORUM) [PMID 28126905]; TUBA1A (CORUM) [PMID 28126905].
TUBB is in a complex with TUBA4A (CORUM) [PMID 12482968]; UBR5 (CORUM) [PMID 12840015].